Organism: Homo sapiens
Source: DisGeNET, curated associations
Class: Disease or Syndrome

Associated genes (5):
- FLNC (filamin C): score 0.30; ORPHANET; 1 papers
- TNNI3 (troponin I3, cardiac type): score 0.30; ORPHANET; 1 papers
- TNNT2 (troponin T2, cardiac type): score 0.30; ORPHANET; 1 papers
- KIF20A (kinesin family member 20A): score 0.30; ORPHANET; 1 papers
- MYPN (myopalladin): score 0.30; ORPHANET; 1 papers

Disease: Other restrictive cardiomyopathy
UMLS: C0348616
